Organism: Mus musculus
Source: Gene Ontology annotations
Aspect: biological process
Evidence codes: IBA biological aspect of ancestor

Genes annotated directly (1):
- Exosc10 (exosome component 10): involved in, IBA

GO term: nuclear polyadenylation-dependent antisense transcript catabolic process
The chemical reactions and pathways occurring in the nucleus and resulting in the breakdown of an antisense transcript, initiated by the enzymatic addition of a sequence of adenylyl residues (polyadenylation) at the 3' end the target antisense transcript.
Identifier: GO:0071040
Parent terms: is a antisense RNA transcript catabolic process
